Organism: Homo sapiens
Source: DGIdb

Targets (16):
- TUBA1A (tubulin alpha 1a): DTC
- TUBA1B (tubulin alpha 1b): DTC
- TUBA1C (tubulin alpha 1c): DTC
- TUBA3C (tubulin alpha 3c): DTC
- TUBA3D (tubulin alpha 3d): DTC
- TUBA3E (tubulin alpha 3e): DTC
- TUBA4A (tubulin alpha 4a): DTC
- TUBB (tubulin beta class I): DTC
- TUBB1 (tubulin beta 1 class VI): DTC
- TUBB2A (tubulin beta 2A class IIa): DTC
- TUBB2B (tubulin beta 2B class IIb): DTC
- TUBB3 (tubulin beta 3 class III): DTC
- TUBB4A (tubulin beta 4A class IVa): DTC
- TUBB4B (tubulin beta 4B class IVb): DTC
- TUBB6 (tubulin beta 6 class V): DTC
- TUBB8 (tubulin beta 8 class VIII): DTC

Compound: NSC-753582
